Abnormality of the pinna
Homo sapiens, DisGeNET, all sources

UMLS: C0857379
Class: Finding

Score 0.3 or more (1):
ACTG1

Score 0.1 to 0.3 (84):
AMPD2, RERE, ATR, ERCC8, COL1A1, COL11A1, CREBBP, CTBP1, DYRK1A, EP300, ERCC6, ETFA, ETFB, ETFDH, GPC4, FGFR2, FLNA, HMGB3, LETM1, LMNA, MEOX1, PMM2, POR, RAC1, RPL5,
RPS23, SKI, SMARCD2, SMS, TBX15, TFAP2A, WFS1, WHCR, NSD2, YY1, ZNF148, BRPF1, ARID1A, CUL4B, CDK10, PLOD3, RAB11B, FRMPD4, KIAA0586, HUWE1, ZMPSTE24, ZBTB18, COLEC10, EBP, KDM5B,
CPLX1, CILK1, TAB2, BICD2, TGDS, C2CD3, SLC25A24, PSAT1, EFEMP2, GMNN, WAC, RAB23, FGFRL1, NANS, SMG9, CCDC47, ARID1B, WDR35, PORCN, ALG12, EHMT1, FRAS1, B9D2, TRAF7, DOCK7,
UBE3B, COG7, TWIST2, EARS2, HYLS1, PTF1A, KIF7, DIPK1A, RNU4ATAC
